Organism: Homo sapiens
Source: DSigDB
Evidence: PubChem bioassay activity

Targets (2):
- ALDH1A1 (aldehyde dehydrogenase 1 family member A1): Potency 25.1189 uM
- MPHOSPH8 (M-phase phosphoprotein 8): Potency 50.1187 uM

Compound: SKF 91488 dihydrochloride
